TG(22:2(13Z,16Z)/14:0/22:5(7Z,10Z,13Z,16Z,19Z))
Homo sapiens, Harmonizome dataset HMDB Metabolites of Enzymes

Link: http://www.hmdb.ca/metabolites/HMDB54348
Set type: metabolite
Association: protein-metabolite associations by manual literature curation
Measurement: association by literature curation

Genes (34):
APOA1 APOA4 APOA5 APOB APOC3 APOE CD36 CEL CES1 CETP CPT1A CPT1B CPT2 DGAT1 DGAT2 LIPA LIPC LIPE LIPF LIPG LPL MGLL MOGAT1 MOGAT2 MOGAT3
MTTP P4HB PLB1 PNLIP PNLIPRP1 PNLIPRP2 PNPLA3 PNPLA4 SLC27A1
